GOBP_CELLULAR_RESPONSE_TO_OXYGEN_GLUCOSE_DEPRIVATION
Mus musculus, MSigDB 2026.2.Mm, GO biological process

cellular response to oxygen-glucose deprivation

Exact source: GO:0090650

Members (5):
Acvr2a, Becn1, Dram1, Inhba, Mapk8
